Signature: Bone
Organism: Homo sapiens
Source: GeneSigDB
Tissue: Bone Marrow
Study organism: Human
Platform: affy_HuGeneFL
Source paper: PMID 12393520, Table41
Table 4. vEDGs: EDGs with similar expression patterns in tonsil BCs and all or subsets of MM Quantitative gene expression (QGE) was defined as being at 1 of 5 levels. A gene was “?” if all the samples in the group had an absent absolute call (AC)  “+” when all samples had present AC and average difference call (AD) < 1000  “++” when all samples had present AC and AD between 1000 and 5000  “+++” when all samples had present AC and AD between 5000 and 10 000  and “++++” when all samples had present AC and AD > 10 000. Up-regulated LDGs (n = 7) in the tonsil BC to tonsil PC transition are listed first. A hierarchy in the listing of genes was established such that QGE (5 expression levels) increases from top to bottom and from left to right for up-regulated genes and increases from top to bottom and decreases from left to right for down-regulated genes. Although the expression patterns of bone marrow PCs were not used to derive the list of EDGs  the gene expression levels in these cells are provided for reference. Accession numbers are GenBank accession numbers corresponding to the Affymetrix GeneChip probe set for the given gene. Symbols are HUGO-approved gene symbols. TBCs indicates CD19-enriched tonsil BCs; TPCs  CD138-enriched tonsil PCs; BPCs  CD138-enriched bone marrow PCs. The range of QGE levels for genes with variable expression in MM are given as lowest level/highest level.

Genes (49):
MARK2 BCR FGL2 COX17 ATP13A3 CCT5 AQP2 WNT10B PPP3CB HADHA CSNK2B HOXB2 SF3A3 NUP160 TBCB VDAC1 CUL7 POU5F1 NAP1L1 CD3E AEBP1 BCLAF1 GNB3 CNN2 CBS
PSMD4 CDK4 CCNB1 GNAI2 OR1G1 Marrow_Zhan03_50genes_vEDGs SNX1 ANXA2 SRI RABIF DYRK1A PTPRN PSMC5 ATIC PIK3R2 SAFB CTSL WWOX QARS ELF4 FXR1 TOPBP1 BCL7B GATD3
